Organism: Homo sapiens
Source: miEAA, miRTarBase mature

microRNAs (27):
hsa-miR-10b-5p hsa-miR-4255 hsa-miR-153-5p hsa-miR-124-5p hsa-miR-1825 hsa-miR-199a-5p hsa-miR-6749-3p hsa-miR-765 hsa-miR-16-5p hsa-miR-6871-3p hsa-miR-124-3p hsa-miR-126-5p hsa-miR-10a-5p hsa-miR-199b-5p hsa-miR-1250-3p hsa-miR-3620-3p hsa-miR-4691-5p hsa-miR-665 hsa-miR-3925-3p hsa-miR-3663-3p hsa-miR-627-3p hsa-miR-6792-3p hsa-miR-1238-3p hsa-miR-335-5p hsa-miR-616-3p
hsa-miR-670-3p hsa-miR-4786-3p

microRNA set: CSGALNACT1
